microRNA set: GO0031233 intrinsic to external side of plasma membrane
Species: Homo sapiens
Database: miEAA, miRWalk GO mature

microRNAs (11):
- hsa-miR-124-3p
- hsa-miR-126-3p
- hsa-miR-126-5p
- hsa-miR-130b-3p
- hsa-miR-148b-3p
- hsa-miR-23a-3p
- hsa-miR-26b-5p
- hsa-miR-335-5p
- hsa-miR-373-3p
- hsa-miR-375-3p
- hsa-miR-93-5p
